Su_var_205
Drosophila melanogaster, ChIP-Atlas target genes

Method: ChIP-seq peaks within 1 kb of the transcription start site, averaged over public experiments; at most 1,000 genes are listed

Genes ranked by mean peak score (1000):
ORY, CG44774, CG43711, Ubi-p63E, Muc30E, SteXh:CG42398, Pp1-Y1, PolQ, fdl, Pde8, Hsp70Ba, His2B:CG33904, His2B:CG33898, His2B:CG33896, His2B:CG33894, His2B:CG33892, His2B:CG33890, His2B:CG33910, His2B:CG33902, His4:CG33909, His4:CG33905, His4:CG33903, His4:CG33901, His4:CG33889, His4:CG33887,
His4:CG33885, His4:CG33883, His4:CG31611, His2B:CG33876, His2B:CG33874, His2B:CG33872, mthl1, SNRPG, His2B:CG33908, His2B:CG33906, His2B:CG33900, His2B:CG33888, His2B:CG33886, His2B:CG33884, His2B:CG33880, His2B:CG33878, His2B:CG33870, abs, CG14641, His2B:CG33882, His2A:CG33808, l(3)80Fg, His3:CG33866, His3:CG33863, His3:CG33860,
His3:CG33857, His3:CG33854, His3:CG33851, His3:CG33848, His3:CG33845, His3:CG33842, His3:CG33839, His3:CG33836, His3:CG33833, His3:CG33815, His3:CG33812, His3:CG33809, His3:CG33806, His3:CG33803, His3:CG31613, His2A:CG33865, His2A:CG33862, His2A:CG33850, His2A:CG33847, His2A:CG33844, His2A:CG33841, His2A:CG33838, His2A:CG33835, His2A:CG33832, His2B:CG33868,
His3:CG33830, His3:CG33827, His3:CG33824, His3:CG33821, His3:CG33818, Tsp42Ee, Tsp42Ed, dmpd, His1:CG33864, His1:CG33849, His1:CG33846, His1:CG33843, His1:CG33840, His1:CG33837, His1:CG33813, His1:CG31617, mor, Hel89B, DIP1, MFS9, Ire1, Mrm2, eEF1alpha1, yem, Ctl2,
Muc26B, retm, frj, ERp60, ifc, ctrip, ND-20, ova, eEF1delta, CG10376, CG10343, Gyf, RpS3A, pie, Wdfy2, Mitf, hrm, CG1344, His1:CG33804, tefu, Hsc70-4, Hsp70Bb, mthl15, me31B, shot,
puc, mRpL3, Graf, msn, PIP4K, Vps2, Exo84, smid, SMSr, Drat, Cyt-b5, vir, Ice1, RpL21, omd, flfl, His2A:CG33829, His2A:CG33826, His2A:CG33823, His2A:CG33820, His2A:CG33817, His2A:CG33814, His2A:CG31618, Dap160, Ranbp16,
CG11360, RpL15, CG9171, CG12581, Klp10A, CDK2AP1, pths, CG13506, Traf6, GIIIspla2, Atg13, pho, ix, CG12384, Hsp70Ab, Hsp70Aa, CG14448, Hsp70Bc, Sac1, Psf1, CG32318, comm, 4E-T, Hus1-like, Gmppb,
CG17490, Jupiter, ND-49, Ephrin, dome, Ubqn, RpS27A, Ip259, CG17683, CG9776, CG14645, Naprt, His1:CG33801, CG13917, RpL5, His2B:CG17949, Ten-m, sordd1, Dpck, scyl, Mrp4, Ref1, CG12730, ush, l(3)80Fj,
Glyp, Trf2, CG43051, Arc2, whd, Crk, CG3651, mura, tal-AA, tal-3A, tal-2A, tal-1A, CG1806, Cals, Arf4, ps, Nubpl, PlexB, elB, px, alpha-Cat, RpL10, sob, Vha16-1, CG40045,
CG11883, tkv, Msp300, Lamp1, Tlk, cpo, kibra, CycD, fng, Hsp70Bbb, MYPT-75D, trbl, tio, ftz-f1, Src42A, mub, Dh44-R2, Chd3, CG33062, car, Grip84, CG17698, IP3K1, CkIIalpha, CG32795,
Cyt-c-d, CG31808, pum, Lrp4, lbe, Ace, apt, Not3, ZnT49B, CG8778, ND-MLRQ, kuz, Ptpa, CG9662, usp, CG4313, Actn, CG5151, lola, RnpS1, PlexA, tara, Taf7, EMC1, RpL38,
wun, CG42748, Yeti, Larp4B, CG13029, unc-5, disco, CG12567, fs(1)h, IntS3, ppk29, eEF5, Pdk1, sm, E23, MFS10, stv, dve, RpL8, l(2)k10201, Non1, sqz, MED21, GstE12, His1:CG33852,
His1:CG33807, Thor, Tfb1, Mob2, CycK, mtd, brk, CG31522, CG2604, CG31145, CG14664, Adk3, Pgk, Bacc, Gnpnat, eIF1A, Vps39, bun, l(1)G0469, Prp16, corto, sbb, skd, eIF4B, inaE,
mei-41, TH1, Grip71, Faf2, wrd, CG32106, Cad86C, gem, CG46319, jbug, Sfp26Ad, Gpdh1, noi, Vha26, neur, tna, GstS1, nub, Lac, vlc, Rgl, Moe, E5, CG11629, CG9932,
InR, Ptp10D, CG13907, Acsl, ttk, Dgk, blot, osa, Lpin, hid, Ptp52F, Lis-1, Hrb87F, Pka-R2, CG12128, cnc, tsh, Arl4, wit, Hdc, Hr3, CG32816, B52, CG12679, mlt,
step, Atg1, Eip74EF, CHES-1-like, Hr39, RfC4, Cul2, CG17834, CG1416, Indy, sd, by, CG9921, Ank, olf413, CG7841, nrv1, mle, CG14502, fz2, Ssdp, CG7985, CG31998, CG14434, Cad96Ca,
CG13654, fray, CG31626, Nipped-B, CG7747, Atg9, lbl, Dscam1, Tm1, shn, mud, His4:CG33899, His4:CG33897, His4:CG33895, His4:CG33893, His4:CG33891, CG15412, RpL7-like, JhI-21, CG34164, CG5953, inv, Ptx1, CG33217, dnc,
pnr, CG6051, AlkB, fus, CrebA, CG6785, ogre, Myo31DF, CG6094, CG9992, CG4239, yuri, kis, Gbeta13F, alpha-Man-IIb, Shrm, Gprk1, da, MSBP, CG15916, Hsc70-3, shep, l(3)neo38, Chc, PMCA,
Hcf, CG18810, elav, Trl, imd, Dp1, lgs, ecd, apolpp, Zyx, CG13806, 14-3-3zeta, ckn, Rtnl1, caps, Vps33B, Fur1, trx, Rac2, sordd2, CG15602, Slip1, CG46466, sesB, CaMKI,
beta-PheRS, bdg, Bdbt, pico, Nup205, Ran, Lint-1, Cndp2, CG3939, cic, Sgs1, Noa36, Hrb98DE, Rab35, jim, CG42788, a, noc, Mekk1, CG18265, Spf30, CG1146, 18w, tapas, CG31729,
larp, His4:CG33869, zfh2, spri, tay, lbm, msl-1, CG10336, sqd, btd, CG5708, Alh, ens, wech, mam, Prx6c, CG31752, esg, Hnf4, Tret1-1, PGRP-LE, Zip102B, Rnf11, CG17486, CG42507,
Rho1, numb, kdn, CdGAPr, CG10466, Tob, CG14853, RpL18A, MESR4, CG42340, CG3918, mys, mbl, Elp6, Dic1, sgg, Nost, tai, dsx, CG17883, Ip6k, Gadd45, Reepl1, Kmn1, CG12054,
CG11696, ATPsynC, Mnt, tei, CG8677, how, CG43693, par-1, RhoL, Nt5b, mod, ec, CaMKII, RapGAP1, Hsp22, CG4456, ClpP, CtsL4, kay, anne, CG13252, CG46388, CG18063, CG14253, Reg-5,
CG10365, CG4267, Hmgs, rdx, sog, lilli, CG12290, Eip63E, d4, Dsp1, gw, NTPase, chic, fz, for, Rdl, Octalpha2R, ptc, Amun, CG11076, ATPsynbeta, fwe, CG32486, wnd, krz,
chinmo, CG12115, CG12057, vib, MED15, CG4297, foxo, tacc, Or88a, CG12402, Dad, CG3638, CG31550, Eip75B, Hsp110, DopEcR, Ste12DOR, CG17528, Psc, Fatp3, SamDC, ana3, FER, CG8839, mars,
drk, Gyc76C, CG42637, Sema1a, Parg, Trp1, lawc, Pax, CG13085, Alp12, CG10660, rg, CG15465, mRpS5, mthl5, CG7694, Arp10, mts, Rack1, chrb, CheB38c, CG9331, SLC5A11, CG8419, Hers,
rn, CG14692, eIF4E1, KP78b, KP78a, mol, scb, CG10019, clu, sba, stwl, CG3919, ksr, His4:CG33875, His4:CG33873, His4:CG33871, CG45218, sl, CG8034, Liprin-gamma, beat-IIa, rpr, aralar1, Rcd2, Glut1,
Atpalpha, Ten-a, Rad23, CG5455, Lk6, CG44838, fbp, Rdh, Cyp6a8, rl, Maf1, Cdc14, spi, CG12768, Vha68-1, mTor, Mbs, Dbp80, SLO2, Su(z)2, Hsp26, His2A:CG33859, His2A:CG33856, His2A:CG33853, spoon,
PI31, wor, Vti1b, Vha100-2, Spn42Da, Srg3, melt, amrt, rhea, brat, gce, SNF4Agamma, alpha-Est10, mtTFB1, Ccdc56, CG11658, bves, Stt3A, fry, CG42673, Bicra, RhoGAP18B, CrebB, muc, jing,
Pp2B-14D, Hipk, Cypl, CG46321, dnr1, lace, nmdyn-D6, mRpS25, UbcE2H, CG33120, CG17321, Cdc27, CycE, CG43798, CG4496, Pde6, NFAT, ds, ktub, fne, Fis1, CG3894, CG12848, en, Chpf,
His1:CG33861, His1:CG33858, His1:CG33855, RanBPM, Pdp1, AGO1, Eip78C, Cka, hts, CG9853, Spn88Ea, Pvf1, Rala, Mmp2, CG14647, sdk, Ntan1, RN-tre, gish, His4:CG33907, CG7879, Tmep, Prps, Spred, bru2,
RNASEK, Snap24, CG8478, mirr, Iyd, Gsc, CG4612, Brca2, Fer2LCH, dar1, Vha68-2, cu, SK, CG14223, CG9399, CG6424, CG46385, CG46315, raskol, CG17786, metro, LpR2, CG31886, HmgD, CG2641,
gro, ced-6, Dmtn, HDAC6, CG9114, Fbxo42, Nadk1a, CG3045, lolal, Vps11, ATP8B, Myc, H, Gpo1, Egfr, lz, jvl, Hr4, CG13895, ph-p, Usp39, CG7322, dlg1, zormin, mAChR-A,
Fer1HCH, Dyrk3, Cadps, CG5973, Inx2, CG32301, fax, CG31141, vtd, emc, Pkn, heph, Raf, Yif1, CG6425, REPTOR, Vha44, Men-b, salr, Tet, sea, Mkp3, CG31523, msi, fl(2)d,
Pcyt1, CG13339, CG32115, Fmr1, GLS, coro, Treh, His1:CG33831, His1:CG33828, His1:CG33825, His1:CG33822, His1:CG33819, His1:CG33816, His1:CG33810, GstE11, ms(3)K81, Rb97D, CG5500, CG32369, mei-S332, Vrp1, CG46439, CG33947, CG10527, CG13676,
Act5C, stops, eRF1, Plc21C, CG5056, COX7AL2, fok, Sfxn1-3, pan, nej, CG10543, tou, bip1, CG31789, CG10413, Dyro, Pfrx, mld, eIF4A, Mvl, Dfd, CG8026, CG45085, MED4, Tim17b,
THADA, CG2865, l(2)03659, CG13954, cana, mtgo, Spn88Eb, Jheh2, l(3)05822, Dlc90F, Mef2, Hmbs, CG2211, E2f1, bol, Ptp99A, Haspin, dco, Kank, CAP, sxc, Cph, lin-52, CG2336, CG15771,
disco-r, Syt7, mei-W68, betaTub97EF, CG6833, RpL23, CG13531, Ugt302C1, cher, sktl, orion, cta, smp-30, raw, Samuel, meso18E, RhoGAP71E, CG7656, aru, CG6966, rdgBbeta, CG16854, AstCC, Mettl3, KrT95D,
Neurl4, insc, dl, CG4733, mspo, hng3, cno, Lam, Hel25E, CG43736, CG1572, CG9547, CG3091, CG12355, wun2, Ppcs, CG10333, trol, CG4467, dally, Spn42De, capu, CG14450, CG11367, RpS28-like,
srp, Ptpmeg2, pes, nuf, CG42671, Hph, CG42240, nebu, Sec63, SAK, Cdk12, Nnf1a, HnRNP-K, CG9003, CG40228, PAN3, BTBD9, Atg8a, bi, Obp18a, sgl, bark, scrib, plum, ear
